# polyarteritis nodosa

Organism: Homo sapiens
Source: Alliance of Genome Resources disease annotations
Evidence codes: IAGP association of genotype and phenotype; IDA direct assay; IEP expression pattern

A vasculitis that is characterized by necrotizing inflammation of medium or small arteries.

Associated genes (7):
- ADA2 (adenosine deaminase 2): implicated, IAGP
- CX3CL1 (C-X3-C motif chemokine ligand 1): marker, IEP PMID:23470165
- ELN (elastin): implicated, IDA PMID:12643515
- FGF2 (fibroblast growth factor 2): marker, IEP PMID:15965421
- GDNF (glial cell derived neurotrophic factor): marker, IEP PMID:9853108
- GFRA1 (GDNF family receptor alpha 1): marker, IEP PMID:9853108
- VEGFA (vascular endothelial growth factor A): marker, IEP PMID:15965421

Identifier: DOID:9810
Synonyms: essential polyarteritis; necrotizing arteritis; periarteritis nodosa
Parent terms: is a Arteritis; is a Systemic Vasculitis; is a vascular skin disease
